Organism: Candida albicans SC5314
Source: Gene Ontology annotations
Aspect: biological process
Evidence codes: IEA electronic annotation

Genes annotated directly: acts upstream of or within, IEA (4):
MSH6 MSH3 MSH2 PMS1

Further genes annotated to more specific terms (1):
- CAALFM_C304740CA (DNA topoisomerase 3)

GO term: maintenance of DNA repeat elements
Any process involved in sustaining the fidelity and copy number of DNA repeat elements.
Identifier: GO:0043570
Parent terms: is a DNA metabolic process; is a chromosome organization
Child terms with annotated genes: maintenance of rDNA (1)
